Mesenchymal Stromal cell:Bone Marrow
Homo sapiens, Enrichr library CellMarker Augmented 2021

Set type: marker genes of a cell type
Resource: http://biocc.hrbmu.edu.cn/CellMarker/

Genes (16):
ALPL CD14 CD19 CD34 CD44 ENG FAP IL6ST KIT LIFR NGFR NT5E PECAM1 PTPRC SUSD2 THY1
